Gene set: meg3
Organism: Homo sapiens
Source: Harmonizome dataset GeneRIF Biological Term Annotations
Set type: biological term
Association: gene-biological term associations from literature-supported statements describing functions of genes
Measurement: association by literature curation

Genes (9):
- ABCA1 (ATP binding cassette subfamily A member 1)
- DLK1 (delta like non-canonical Notch ligand 1)
- GNAS-AS1 (GNAS antisense RNA 1)
- IL10 (interleukin 10)
- LEP (leptin)
- MEG3 (maternally expressed 3)
- MIR29A (microRNA 29a)
- SNRPN (small nuclear ribonucleoprotein polypeptide N)
- TP53 (tumor protein p53)
